GO term: Fas-activated serine/threonine kinase activity
Species: Mus musculus
Database: Gene Ontology annotations
Description: Catalysis of the reaction: ATP + Fas-activated serine/threonine protein = ADP + Fas-activated serine/threonine phosphoprotein.
Identifier: GO:0033867
Parent terms: is a protein serine/threonine kinase activity
Aspect: molecular function
Evidence codes: IEA electronic annotation

Genes annotated directly (1):
- Fastk (Fas-activated serine/threonine kinase): enables, IEA
